GO term: fructose-bisphosphate aldolase activity
Species: Gallus gallus
Database: Gene Ontology annotations
Description: Catalysis of the reaction: beta-D-fructose 1,6-bisphosphate = D-glyceraldehyde 3-phosphate + dihydroxyacetone phosphate.
Identifier: GO:0004332
Parent terms: is a aldehyde-lyase activity
Aspect: molecular function
Evidence codes: IBA biological aspect of ancestor; IEA electronic annotation; ISA sequence alignment; ISS sequence or structural similarity; TAS traceable author statement

Genes annotated directly (3):
- ALDOA: enables, IEA; IBA
- ALDOB (aldolase, fructose-bisphosphate B): enables, TAS; IEA; ISS; IBA; 1 more
- ALDOC (aldolase, fructose-bisphosphate C): enables, TAS; IEA; IBA; ISS
